PC(20:4(8Z,11Z,14Z,17Z)/20:1(11Z))
Homo sapiens, Harmonizome dataset HMDB Metabolites of Enzymes

Link: http://www.hmdb.ca/metabolites/HMDB08472
Set type: metabolite
Association: protein-metabolite associations by manual literature curation
Measurement: association by literature curation

Genes (77):
- ABCB4 (ATP binding cassette subfamily B member 4)
- APOA5 (apolipoprotein A5)
- ARFGAP1 (ARF GTPase activating protein 1)
- ATP10A (ATPase phospholipid transporting 10A (putative))
- ATP10B (ATPase phospholipid transporting 10B (putative))
- ATP10D (ATPase phospholipid transporting 10D (putative))
- ATP11A (ATPase phospholipid transporting 11A)
- ATP11B (ATPase phospholipid transporting 11B (putative))
- ATP11C (ATPase phospholipid transporting 11C (ATP11C blood group))
- ATP8A1 (ATPase phospholipid transporting 8A1)
- ATP8A2 (ATPase phospholipid transporting 8A2)
- ATP8B1 (ATPase phospholipid transporting 8B1)
- ATP8B2 (ATPase phospholipid transporting 8B2)
- ATP8B3 (ATPase phospholipid transporting 8B3)
- ATP8B4 (ATPase phospholipid transporting 8B4 (putative))
- ATP9A (ATPase phospholipid transporting 9A)
- BDH1 (3-hydroxybutyrate dehydrogenase 1)
- CEPT1 (choline/ethanolamine phosphotransferase 1)
- CHKA (choline kinase alpha)
- CHPT1 (choline phosphotransferase 1)
- CLC (Charcot-Leyden crystal galectin)
- LCAT (lecithin-cholesterol acyltransferase)
- LPCAT1 (lysophosphatidylcholine acyltransferase 1)
- LPCAT2 (lysophosphatidylcholine acyltransferase 2)
- LPCAT3 (lysophosphatidylcholine acyltransferase 3)
- LRAT (lecithin retinol acyltransferase)
- LYPLA1 (lysophospholipase 1)
- LYPLA2 (lysophospholipase 2)
- MOGAT2 (monoacylglycerol O-acyltransferase 2)
- PCTP (phosphatidylcholine transfer protein)
- PCYT1A (phosphate cytidylyltransferase 1A, choline)
- PCYT1B (phosphate cytidylyltransferase 1B, choline)
- PEBP1 (phosphatidylethanolamine binding protein 1)
- PEBP4 (phosphatidylethanolamine binding protein 4)
- PEMT (phosphatidylethanolamine N-methyltransferase)
- PITPNA (phosphatidylinositol transfer protein alpha)
- PITPNB (phosphatidylinositol transfer protein beta)
- PITPNM1 (phosphatidylinositol transfer protein membrane associated 1)
- PITPNM2 (phosphatidylinositol transfer protein membrane associated 2)
- PITPNM3 (PITPNM family member 3)
- PLA2G10 (phospholipase A2 group X)
- PLA2G12A (phospholipase A2 group XIIA)
- PLA2G12B (phospholipase A2 group XIIB)
- PLA2G15 (phospholipase A2 group XV)
- PLA2G1B (phospholipase A2 group IB)
- PLA2G2A (phospholipase A2 group IIA)
- PLA2G2C (phospholipase A2 group IIC)
- PLA2G2D (phospholipase A2 group IID)
- PLA2G2E (phospholipase A2 group IIE)
- PLA2G2F (phospholipase A2 group IIF)
- PLA2G3 (phospholipase A2 group III)
- PLA2G4A (phospholipase A2 group IVA)
- PLA2G4B (phospholipase A2 group IVB)
- PLA2G4C (phospholipase A2 group IVC)
- PLA2G4D (phospholipase A2 group IVD)
- PLA2G4E (phospholipase A2 group IVE)
- PLA2G4F (phospholipase A2 group IVF)
- PLA2G5 (phospholipase A2 group V)
- PLA2G6 (phospholipase A2 group VI)
- PLB1 (phospholipase B1)
- PLCD3 (phospholipase C delta 3)
- PLD1 (phospholipase D1)
- PLD2 (phospholipase D2)
- PLD3 (phospholipase D family member 3)
- PLD4 (phospholipase D family member 4)
- PLD6 (phospholipase D family member 6)
- PLSCR1 (phospholipid scramblase 1)
- PLSCR2 (phospholipid scramblase 2)
- PLSCR3 (phospholipid scramblase 3)
- PLSCR4 (phospholipid scramblase 4)
- PLSCR5 (phospholipid scramblase family member 5)
- PLTP (phospholipid transfer protein)
- PNPLA6 (patatin like domain 6, lysophospholipase)
- PTDSS1 (phosphatidylserine synthase 1)
- SCGB1A1 (secretoglobin family 1A member 1)
- SGMS1 (sphingomyelin synthase 1)
- SGMS2 (sphingomyelin synthase 2)
